C-rich strand telomeric DNA binding
Rattus norvegicus, Gene Ontology annotations

Binding to C-rich, single-stranded, telomere-associated DNA.

Identifier: GO:0061730
Parent terms: is a single-stranded telomeric DNA binding
Aspect: molecular function
Evidence codes: ISO sequence orthology

Shown not to apply (1):
- Nabp2 (nucleic acid binding protein 2): enables, ISO
